GO term: magnesium ion binding
Species: Caenorhabditis elegans
Database: Gene Ontology annotations
Description: Binding to a magnesium (Mg) ion.
Identifier: GO:0000287
Synonyms: magnesium binding; Mg binding
Parent terms: is a metal ion binding
Aspect: molecular function
Evidence codes: IBA biological aspect of ancestor; IDA direct assay; IEA electronic annotation; ISS sequence or structural similarity

Genes annotated directly (5):
- ced-4 (Cell death protein 4): enables, IDA PMID:16208361
- crn-1 (Flap endonuclease 1): enables, IBA; IEA
- fars-3 (Phenylalanine--tRNA ligase beta subunit): enables, IEA; ISS
- figl-1 (AAA domain-containing protein;Fidgetin-like protein 1;Spastin/Vps4 C-terminal domain-containing protein): enables, IDA PMID:15581640
- ttx-7 (Inositol monophosphatase ttx-7): enables, ISS

Genes annotated directly: enables, IEA (47):
- acy-1 (adenylate cyclase)
- acy-2 (adenylate cyclase)
- acy-4 (adenylate cyclase)
- adss-1 (Adenylosuccinate synthetase)
- C26E6.12 (OBG-type G domain-containing protein)
- enol-1 (Enolase)
- F25B5.3 (5'-nucleotidase;Putative cytosolic 5'-nucleotidase 3;Transposase)
- F46B6.4 (Hflx-type G domain-containing protein)
- F58H1.3 (Enolase-phosphatase E1)
- gss-1 (Glutathione synthetase)
- hacl-1 (2-hydroxyacyl-CoA lyase)
- idh-1 (Isocitrate dehydrogenase)
- idh-2 (Isocitrate dehydrogenase)
- idha-1 (putative isocitrate dehydrogenase)
- idhb-1 (putative isocitrate dehydrogenase)
- idhg-1 (Isocitrate dehydrogenase)
- idhg-2 (Isocitrate dehydrogenase)
- kin-4 (non-specific serine/threonine protein kinase)
- M01E5.2 (Mitochondrial ribosome-associated GTPase 2)
- mtcu-1 (TrmE-type G domain-containing protein)
- ndx-3 (Nudix hydrolase 3)
- pgm-1 (phosphoglucomutase (alpha-D-glucose-1,6-bisphosphate-dependent))
- pgm-2 (PGM_PMM_I domain-containing protein;Phosphoglucomutase-2)
- pgm-3 (Phosphoacetylglucosamine mutase)
- polh-1 (DNA polymerase eta)
- prps-1 (ribose-phosphate diphosphokinase)
- pyk-1 (Pyruvate kinase)
- pyk-2 (Pyruvate kinase)
- pyp-1 (Inorganic pyrophosphatase 1)
- rev-1 (DNA repair protein REV1)
- rnh-1.0 (Ribonuclease H1;ribonuclease H)
- rskn-1 (Putative ribosomal protein S6 kinase alpha-1;Ribosomal protein S6 kinase)
- rskn-2 (Putative ribosomal protein S6 kinase alpha-2;Ribosomal protein S6 kinase)
- suca-1 (Succinate--CoA ligase)
- sucg-1 (Succinate--CoA ligase)
- T04G9.4 (L-aminoadipate-semialdehyde dehydrogenase-phosphopantetheinyl transferase)
- T26C12.1 (2-hydroxyacyl-CoA lyase 2)
- T28D6.6 (Developmentally-regulated GTP-binding protein 1;OBG-type G domain-containing protein)
- T28H10.1 (L-aminoadipate-semialdehyde dehydrogenase-phosphopantetheinyl transferase)
- tat-1 (Phospholipid-transporting ATPase tat-1)
- tat-2 (Phospholipid-transporting ATPase)
- tat-3 (Phospholipid-transporting ATPase)
- tat-4 (Phospholipid-transporting ATPase)
- tat-5 (Phospholipid-transporting ATPase;putative phospholipid-transporting ATPase tat-5)
- tat-6 (Phospholipid-transporting ATPase)
- W04G3.5 (Ribose-phosphate pyrophosphokinase N-terminal domain-containing protein)
- Y10G11A.1 (5'-nucleotidase)

Genes annotated directly: enables, IBA (4):
- calm-1 (EF-hand domain-containing protein)
- Y62E10A.13 (Phosphoserine phosphatase)
- hprt-1 (Hypoxanthine phosphoribosyltransferase)
- serr-1 (Serine racemase)
